Organism: Caenorhabditis elegans
Source: GTRD 18.06
Method: at least one ChIP-seq meta-cluster of the factor in the promoter, -1000 to +100 bp from the transcription start site

Bound genes (1155):
B0228.7, C16C8.24, T25E4.3, snr-4, mma-1, F56F3.11, rsr-1, F17C11.15, haf-3, 21ur-13029, C18A11.t1, deps-1, F02D10.12, ndab-2, eef-1G, cyp-43A1, F02D10.14, rpl-36, rsp-2, C53C7.t3, ifet-1, M02F4.t1, chst-1, Y73B6BL.45, C28G1.8,
cdt-2, Y45F10B.17, ugt-12, mex-5, rpl-14, rpt-6, ash-2, T28B4.t1, F26E4.14, 21ur-10927, F40G12.13, K09A11.t1, 21ur-4616, C28A5.t2, K02A4.4, T27A3.9, 21ur-5867, perm-1, fre-1, B0244.t1, F15A8.15, aat-3, T10B9.12, C08D8.3, spig-12,
H09I01.2, W08E12.7, 21ur-1545, 21ur-2607, mrps-28, 21ur-12930, nduc-2, lin-53, sgt-1, F32B5.9, Y38E10A.22, W09D6.t2, C24H11.t1, K01G5.11, F01G12.t1, C56C10.15, Y38F2AR.14, egg-1, E04F6.6, Y57G11B.t1, rps-18, 21ur-6245, T22A3.t1, T28D6.15, F02E8.4,
F22H10.9, C23G10.1, Y71H2AM.20, F14B4.t1, F38E11.9, ZK643.5, cert-1, nosr-1, 21ur-9767, W08G11.6, F10E7.11, T08B6.64, M163.20, C18A11.13, Y39B6A.43, his-67, ttc-7, LLC1.120, C01G8.1, ubq-2, cox-5B, btbd-10, T21B4.t1, F59C6.19, rpl-18A,
K12H4.5, 21ur-6576, 21ur-6250, T06D8.13, 21ur-7860, Y69A2AR.37, 21ur-13979, F48A11.4, C37H5.5, 21ur-5242, plin-1, Y75B8A.23, C04G6.12, linc-60, hrpu-1, rga-2, prp-40, cct-8, T13C5.6, C42D8.t1, Y53C10A.18, smg-2, 21ur-7265, W06D4.3, cnk-1,
cyc-2.1, 21ur-4291, 21ur-14704, T07H6.t2, K01G5.10, F41A4.t1, 21ur-2152, F59C12.10, cyn-4, Y24D9A.9, C28G1.t1, T14F9.t1, usp-39, rpl-13, Y7A5A.t2, mcm-5, vamp-7, ndua-8, C56C10.14, rps-3A, F44E7.4, 21ur-5765, rbc-2, klp-10, rpl-21,
F47G4.9, eelo-2, ZK262.t1, W09D6.10, T03E6.t1, C11G10.3, 21ur-3443, Y65A5A.t2, garr-1, sec-61.A, xpf-1, rpr-1, rsp-1, cpg-1, dnsn-1, col-38, C51F7.4, cnt-1, F11A10.9, Y38E10A.24, sec-61.B, Y66D12A.16, mrg-1, wapl-1, M03C11.3,
Y38E10A.t1, inx-22, 21ur-13528, Y38F2AR.16, plrg-1, C17G10.14, Y38E10A.31, ZK897.9, T23F1.8, Y7A9D.t2, T27A3.12, C14F11.14, rps-14, scm-1, C04E7.7, T03F7.8, C08D8.6, R10D12.13, C01F6.15, lev-9, F08G5.3, F09G2.14, F35A5.10, 21ur-6932, tsr-2,
R11.t3, C53D6.t1, ccdc-47, F56G4.6, 21ur-2012, 21ur-789, F59C6.18, pgk-1, 21ur-14318, vps-37, smr-1, Y74C9A.6, Y116A8C.9, F46G11.t2, kbp-4, Y24D9A.10, hcp-1, JC8.15, Y53F4B.48, 21ur-6292, rsd-2, set-21, K04A8.t3, C14C10.8, sre-23,
F12D9.18, F59C6.15, rbg-3, 21ur-9628, vha-18, 21ur-3718, F55F3.8, Y82E9BR.30, Y73F8A.1173, W04D2.7, cct-5, mir-5549, ska-3, F56F4.11, F59C12.9, C27H5.9, 21ur-13751, W09D6.t1, T25B6.10, B0280.21, 21ur-5470, mir-1831, K11C4.6, K07C10.6, Y73B6A.14,
ZC455.14, K10H10.11, unc-31, uncp-18, C28G1.2, 21ur-8627, vig-1, Y57G11C.1141, B0350.73, sms-3, ears-2, srpa-68, act-1, C18E9.5, aka-1, F37F2.4, kvs-3, F47G6.t1, znf-236, Y57G11B.4, C18A11.t2, M02F4.t2, lgc-52, F11A1.t2, C51F7.3,
F49C5.t3, F25F6.t1, Y45F10D.7, C34C12.8, C10G11.12, T26A8.6, Y67A10A.14, D1086.3, pygl-1, tars-1, W01D2.9, 21ur-2561, rps-29, cox-14, F52C9.10, lin-9, nasp-1, F22F1.9, C16C8.t1, 21ur-1058, gfrl-1, K07D4.2, vps-4, ekl-4, ani-1,
T21B4.18, T23F1.t2, Y41C4A.9, nhr-86, rfc-4, algn-13, C11G10.t1, W03G11.t1, sls-2.17, F38E11.11, F28D1.13, nol-56, 21ur-5743, rsp-6, Y48G8AL.17, imb-1, F54E7.10, larp-1, nkcc-1, simr-1, pqn-20, 21ur-10560, C53B7.8, 21ur-1139, dot-1.1,
C30C11.14, T21B10.3, sup-28, F54E7.11, sls-2.15, K06G5.6, C28G1.10, chk-2, E03E2.2, 21ur-1525, F36H12.66, syp-6, 21ur-13616, W04D2.14, Y54G9A.7, klp-18, Y54G2A.44, szy-20, T22A3.11, F35A5.t1, T19C4.11, T10B9.11, K11H12.8, R151.12, C03B1.16,
Y7A9D.65, lbp-9, 21ur-6465, trcs-1, sls-2.7, sgo-1, par-2, coh-3, cyc-1, glh-2, Y7A9D.66, F19H8.6, C02B4.8, 21ur-753, C53C7.t1, nra-2, F42F12.t1, W06G6.18, 21ur-13429, 21ur-10279, 21ur-2298, Y37E3.29, C06B8.t1, spig-18, sls-2.18,
D1007.22, C27H6.5, Y73F8A.t1, C53C7.6, C01C4.5, Y65A5A.t1, K02C4.7, R04D3.t3, rocf-1, rpi-2, F01D5.14, eif-3.C, Y43D4A.5, C16D9.10, sls-2.14, R03E1.t1, daz-1, abcf-1, iscu-1, T03F7.14, T10B10.t2, eif-2Bgamma, F26F2.7, 21ur-1872, F42F12.14,
ufbp-1, 21ur-356, ecps-1, Y65B4BR.10, swp-1, snpc-3.4, srh-269, H27M09.5, rpl-3, nol-10, kin-35, rpl-5, linc-44, F17H10.8, W02G9.9, C09H10.20, sas-5, K11H12.12, Y51H4A.t4, gmps-1, Y55F3BR.17, F55G7.6, klp-16, Y43F8C.22, Y37A1B.334,
trm-2A, F34H10.t1, F08G5.t3, F32A6.t1, Y55F3AR.2, T19H12.2, 21ur-2871, rps-8, F49C5.t2, spat-2, 21ur-11737, rpl-24, ints-4, polh-1, trap-3, usp-4, F54F11.6, C11E4.8, F38G1.5, rnr-1, H41C03.3, 21ur-3995, T03E6.13, cyn-1, cdk-1,
zen-4, T02E1.9, 21ur-5218, F12D9.t1, H09I01.4, F30H5.4, Y65B4BL.4, mir-8196.1, 21ur-7385, C28G1.7, gpap-1, sup-24, C53D6.12, W03F9.1, Y111B2A.2, tim-1, 21ur-11678, 21ur-11922, rgr-1, ZC449.10, Y47G6A.14, C05H8.3, F09G2.2, wip-1, F43C9.5,
pos-1, cdc-48.1, W10G11.t2, F25F6.4, C41C4.9, F55F3.t1, F10E9.7, dsb-2, E03E2.t3, cpz-1, rte-2, wrt-3, fust-1, Y51H4A.940, W01D2.7, T19C4.t1, arf-6, K09H9.1, C28G1.t3, spcs-2, rde-4, 21ur-4788, nmad-1, C16D9.13, mig-22,
mrpl-23, F12D9.t3, idpp-5, dhs-8, E03E2.t1, gtsf-1, tag-115, 21ur-13468, srx-89, ZK994.7, T25E4.t1, F59C12.11, 21ur-4078, F19H8.t1, Y59E1B.t2, Y105C5A.1277, spcs-3, ekl-7, cox-5A, alg-5, egrh-2, top-2, K02A4.t1, rpb-11, mei-2,
E02D9.1, skr-18, ttc-5, F46G11.19, C06B8.t2, hsr-9, T25B6.t2, rpn-9, R04D3.t2, W05F2.3, C34C12.2, col-185, WBGene00014473, bop-1, rpb-10, herd-1, ZK154.t4, F55F3.t2, spgt-1, F22F1.6, W02G9.t1, bmk-1, pqn-71, Y73B6BL.29, C28G1.t2,
vps-32.1, F42C5.12, W06G6.t2, his-68, K08B5.8, C28A5.7, T06D8.11, F56F4.t2, R11B5.t2, prp-19, scc-2, rpl-36A, R05H5.3, Y57G11C.1145, Y39G10AR.30, memi-1, F12D9.5, W01G7.4, F25H2.12, C37H5.15, gst-27, W04C9.6, csn-1, 21ur-9042, T04D3.t4,
cox-6B, 21ur-8401, sas-6, hsp-60, cyp-31A3, R04A9.t1, rnp-6, 21ur-10941, 21ur-9016, D1073.2, F54C9.16, F37F2.2, ehbp-1, Y105C5A.1283, ZK897.4, C18F10.7, 21ur-14051, snr-3, F38G1.t1, act-2, attf-6, nmat-2, F36A2.7, F58G1.2, frg-1,
T23F1.t1, Y60A3A.19, K02C4.2, F28F8.t3, F12D9.t4, sec-61.G, attf-3, cyk-7, arid-1, F25F2.1, F36H12.65, iff-1, mcrs-1, W03F8.4, B0393.12, T28D6.13, mog-4, 21ur-11044, Y55D9A.2, T19B4.9, K07C10.2, istr-1, sec-15, F46G11.14, K05F1.6,
W04C9.2, lsy-22, T26G10.1, dnj-28, F12D9.7, 21ur-14033, ubc-6, F10E9.5, D1007.20, 21ur-12952, C52E4.14, C28A5.9, C10C6.8, ZK484.10, T15B12.t1, R11.t2, K11H12.13, F43C9.t1, copz-1, pcrg-1, T19C4.16, clu-1, wwp-1, Y9C9A.111, wbp-4,
gpa-1, Y41E3.1, cup-14, Y54G2A.t5, Y7A5A.19, 21ur-3160, F10C1.16, wago-4, ndub-8, C06A1.9, mlcd-1, F34H10.7, scc-3, pdhk-2, 21ur-9650, C06A5.3, sor-3, F11A1.11, K06A4.13, C24H11.2, F01D5.12, C37H5.16, F02H6.72, rpl-41.2, zwl-1,
D1009.7, B0412.6, Y71F9AL.9, 21ur-10649, C28A5.11, C16C8.t2, F02H6.t1, Y54G2A.t3, C04E7.t1, F43A11.8, ZK265.10, twk-5, phf-14, elof-1, rpl-10a, Y46E12A.11, C11E4.t1, B0244.t3, F12D9.t6, smn-1, clsp-1, Y73F8A.1165, 21ur-6749, ZK643.2, 21ur-8844,
eef-1A.1, F10E9.4, F08G5.18, T28D9.13, puf-3, 21ur-9975, Y69A2AR.36, F11A1.t1, M01E10.t1, supr-1, C09H10.11, T04D3.t1, H05C05.4, mcm-10, eel-1, M106.6, mrps-7, Y22D7AL.10, rbm-39, rab-5, Y111B2A.1, R151.11, R12E2.18, Y111B2A.34, Y65A5A.25,
sna-2, C15C6.3, mrpr-1, rpl-35, C48C5.t2, sls-2.19, 21ur-9818, sco-1, 21ur-13268, tmem-39, sls-2.5, sup-39, T10B10.t1, F32E10.10, T21F2.3, Y43D4A.t2, cap-2, T04C12.24, C53C7.t2, rpl-6, mir-8196.2, ntl-11, sup-7, teg-1, F01G12.15,
ZK262.17, snt-2, F55G7.t2, cpna-3, ZK994.t2, F22H10.t1, rme-2, mex-1, idhg-1, ccar-1, haf-6, icd-1, Y41D4B.4, C55B7.11, M163.11, F26E4.16, W03C9.5, T06D8.17, ZK1321.4, F58G1.11, rps-28, mrpl-40, 21ur-15662, rps-23, K10D2.5,
Y48A6C.10, M04F3.2, W05B2.8, attf-2, Y105C5A.t1, C16D9.11, W01C9.6, ltd-1, npp-8, cul-4, rps-10, Y48G8AL.18, F55A11.13, npp-7, F25F6.t2, bub-3, sls-2.1, mtcu-2, 21ur-3653, hsp-110, K09H9.7, T13F2.6, ctf-4, rpl-17, C32D5.8,
rtw-5, tasp-1, C37A2.8, B0280.22, F44A2.t1, 21ur-13723, D1009.t1, hach-1, Y39G10AR.26, gpr-2, F52C9.t1, nstp-10, C33G3.t2, ZC455.t1, such-1, F15A8.17, Y23H5B.10, Y7A9D.62, C28A5.1, 21ur-9355, K10H10.14, rpn-3, W03C9.9, dgtr-1, F25H2.15,
F52H2.t1, Y57G11C.35, cec-5, spp-26, Y111B2A.12, Y53F4B.47, rde-10, F44A2.10, W05F2.6, F10E7.2, cept-2, spg-7, F54E12.2, F54C9.17, lep-2, F56F4.10, R11B5.3, rps-19, F25H2.16, R04F11.5, tebp-2, T28D6.10, ZK678.t1, Y7A9D.63, K09H11.16,
F10C1.t1, B0412.7, T18D3.t1, F02D10.11, F08G5.t1, dkc-1, M163.t2, F32A6.12, W03B1.5, unc-40, F15A8.t2, apb-1, Y54G2A.70, thoc-7, sri-5, coh-4, rpl-37A, 21ur-5535, znf-706, rom-4, mcm-2, Y7A5A.t3, 21ur-11151, T06C12.16, scpr-1,
lias-1, C49H3.14, C18A3.14, epc-1, rec-8, wve-1, Y54G2A.45, C37A2.t1, daf-18, Y17G9B.5, F36A2.9, F36H12.14, C16H3.6, F58G1.12, afmd-2, R03E1.t2, egg-5, puf-11, M03D4.78, F02D10.15, 21ur-9431, rpl-23, Y53C10A.17, K07C5.11, R01H5.t1,
drr-2, F56F3.10, B0350.t1, fbxa-90, C16A11.3, F42D1.t1, 21ur-12708, ZK678.11, F43G6.16, hsp-6, 21ur-7544, F56C3.t1, F41A4.3, 21ur-14078, F56F3.t1, set-16, W01D2.3, Y23H5B.7, 21ur-138, ndk-1, syp-4, C33B4.4, Y37E3.20, Y73B6BL.t1, K02A4.9,
Y43D4A.t1, Y57G11C.43, 21ur-15409, C18A3.12, F15B9.t1, gpi-1, H27M09.6, Y37A1B.t1, C41C4.11, F56F11.4, C24H12.4, T04D3.10, mdt-19, C28G1.9, dpm-3, W06G6.20, W04C9.4, F44E7.17, ZK643.9, Y69A2AR.t3, swsn-3, sup-6, 21ur-5223, hcp-4, F39G3.3,
F17H10.t1, rplp-2.1, ZK154.t3, T23F1.9, smy-8, C06G1.t1, T28B4.14, Y73B6BL.283, R148.3, T21B4.19, msp-52, C16H3.7, C24H11.13, atx-2, F57A10.2, rps-15, Y71F9AL.19, F38G1.t2, twk-10, Y54B9A.1, 21ur-3824, T04D3.t3, C04A11.t1, T08B2.13, Y105C5A.1276,
W10G11.t1, 21ur-12097, F25F6.3, thum-1, athp-1, F15B9.14, 21ur-5229, aps-3, F22F1.t7, Y39G10AR.24, W01A8.2, dld-1, F38E11.10, Y41E3.459, Y55F3BR.9, ZK265.11, cdk-12, Y47G6A.25, Y7A9D.t3, set-26, C52E4.8, eef-2, F59C12.7, rps-12, mom-1,
mir-4932, rab-18, Y57G11C.3, F15D3.t1, C33G3.12, rps-15A, F55A11.11, T06D8.9, srh-16, fbxb-58, 21ur-11355, mir-354, 21ur-8258, F49C5.t4, F02D10.t3, F55A11.10, K05C4.2, gcy-35, sls-2.16, C14B9.10, T04A8.17, lgc-25, C02F12.t1, Y32B12B.2, sup-33,
Y39A1A.29, smy-10, F08G5.t2, mrpl-36, ari-1.4, ddp-1, 21ur-1894, piit-1, H06A10.t1, mtss-1, rsl-24D1, T10B10.14, 21ur-11359, R04F11.2, K06A4.t1, emb-1, C07A9.14, R06C1.4, cmtr-1, Y54G2A.65, F58D5.13, C28A5.12, K09H11.9, C40H5.t1, C09H10.13,
hex-3, Y59E1B.5, 21ur-2046, spe-48, rps-20, 21ur-7009, F52H2.14, D2096.7, htz-1, pcn-1, pkd-2, C42D8.14, mir-353, hmg-6, F32D8.13, npp-3, Y48G10A.2, efl-1, F02D10.t2, crh-1, R11.t1, Y39A1A.t1, T04C12.18, 21ur-3398, tba-2,
rga-3, 21ur-8976, C46C2.12, T19C4.12, C16H3.t1, nhr-255, Y24D9A.11, vps-60, 21ur-2296, rpl-38, 21ur-12279, rps-25, adss-1, sls-2.8, Y53F4B.19, sls-2.13, F43G6.3, syp-5, cogc-2, M01E10.5, dcs-1, F38E11.14, sls-2.4, F12D9.t2, H06A10.3,
F28F8.12, H05C05.1, F09B9.t2, 21ur-3338, 21ur-12759, rpl-15, 21ur-8265, T14F9.13, C15F1.14, R01H5.2, lact-9, icln-1, F59C12.t3, 21ur-14678, 21ur-11631, Y54G11A.17, fbxb-85, ran-1, C05H8.4, F56B3.4, lin-7, col-63, C40H5.13, T08B2.t1, rpsa-1,
R05F9.14, K02C4.8, Y105C5A.t2, T19B4.8, ZC449.t1, 21ur-9312, ZK484.9, nuo-1, chs-1, B0334.12, moag-4, F59C12.t2, rsp-5, rpl-29, C02B4.t2, 21ur-9721, hat-1, F14H8.8, nasp-2, F46G11.t1, pid-5, dnj-9, mfsd-13.1, rpl-7A, unc-85,
smy-3, 21ur-4510, atp-1, cpg-2, hcp-3

Factor: snpc-1.3 (SNAPc (Small Nuclear RNA Activating Complex) homolog)
